Organism: Homo sapiens
Source: Rat Genome Database disease ontology annotations
Evidence codes: IAGP association of genotype and phenotype

Genes annotated directly (1):
- DNA2 (DNA replication helicase/nuclease 2): IAGP from ClinVar; IAGP from OMIM; IAGP from ClinVar PMID:17576681; 2 more

Disease: Seckel syndrome 8
A Seckel syndrome that has material basis in homozygous mutation in the DNA2 gene on chromosome 10q21.
Identifier: DOID:0070009
Synonyms: SCKL8; Seckel syndrome type 8
Parent terms: is a Seckel syndrome
